# synovial sarcoma

Organism: Caenorhabditis elegans
Source: Alliance of Genome Resources disease annotations
Evidence codes: IEA electronic annotation

A synovium cancer which develops in the synovial membrane of the joints.

Associated genes (2):
- snfc-5 (SWI/SNF Subunit INI1 DNA binding domain-containing protein): marker via orthology, IEA based on SMARCB1 (Hsa)
- ZK973.9 (SS18 N-terminal domain-containing protein): implicated via orthology, IEA based on SS18 (Hsa)

Identifier: DOID:5485
Synonyms: synovial sarcomas; Synovioma; synoviomas
Parent terms: is a sarcoma; is a synovium cancer; is a Connective Tissue Neoplasms
